# chromosome attachment to the nuclear envelope

Organism: Dictyostelium discoideum
Source: Gene Ontology annotations
Aspect: biological process
Evidence codes: IEA electronic annotation

The process in which chromatin is anchored to the nuclear envelope.

Genes annotated directly (1):
- DDB_G0275541 (hypothetical protein): involved in, IEA

Further genes annotated to more specific terms (1):
- cdk1 (CDC2 subfamily protein kinase)

Identifier: GO:0097240
Parent terms: is a cell cycle process; is a chromosome localization
Child terms with annotated genes: centromere clustering at the mitotic interphase nuclear envelope (1)
